# glial cell migration

Organism: Homo sapiens
Source: miEAA, miRPathDB GO Biological process mature

microRNAs (3):
- hsa-miR-133a-3p
- hsa-miR-133b
- hsa-miR-624-3p
